Relations of Homo sapiens TNK1 in MSigDB transcription factor motif sets, through Pathway Commons

TNK1 has its expression controlled by SP1; SPI1.